Organism: Mus musculus
Source: Gene Ontology annotations
Aspect: biological process
Evidence codes: ISO sequence orthology

Genes annotated directly: involved in, ISO (9):
Myo5b, Rab8a, Mapk10, Ctsd, Sacm1l, Scrib, Rab11a, Snap23, Vamp4

Further genes annotated to more specific terms (173):
Ap3d1 Syn1 Syt10 Slc17a7 Atp6v1g1 Tbc1d24 Atp6v1d Synj2 Stx1a Tmub1 Caly Nlgn1 Fcho1 Ap2b1 Slc32a1 Cadps2 Canx Lrrk2 Ap1g1 Ddc Atp6v1b2 Cplx1 Ap3s2 Bltp1 Atp6v0e2
Ctnnb1 Stxbp1 Erc1 Cltc Eps15l1 Slc18a3 Ctbp1 Ppfia3 Rims1 Cltb Stx4a Eps15 Snap29 Grn Syt8 Efr3a Erc2 Atp6v1g2 Stxbp5 Sncg Diaph1 Sv2a P2rx7 Ap1s2 Trim9
Brsk1 Git2 Snca Atp6v1h Syt7 Snapin Syt5 Atg7 Sptbn2 Btbd8 Dnm2 Pclo Dnm3 Atp6ap1 Itsn2 Dnm1l Sgip1 Atp6v1f Reln Ap2s1 Cdk5 Syt4 Atp6v1a Ap2a1 Cplx4
Slc17a8 Ap2m1 Sncb Rab11fip5 Synj1 Cdh2 Pacsin1 Cacna1a Rab3a Syndig1 Atp6v1g3 Unc13b Sh3glb2 Syn3 Stx19 Atp6v1e1 Doc2b Unc13a Stx2 Bloc1s6 Th Cplx3 Atp6v0c Git1 Rph3a
Ap3m1 Stxbp2 Vamp1 Syn2 Myo6 Syt2 Vamp7 Snap47 Itsn1 Ap3m2 Rab7 Vamp2 Prkaca Snap91 Atp6v1c1 Stxbp3 Syt11 Ap3s1 Rims3 Atp8a1 Arf6 Snap25 Nrxn1 Bcl2l1 Ap3b2
Clcn3 Cd24a Atp6ap2 Capn2 Nlgn3 Syt1 Dnm1 Dennd1a Bsn Otof Doc2g Rph3al Cadps Ap2a2 Stx1b Cplx2 Rab5a Stx11 Clta Sh3gl1 Fcho2 Prrt2 Bin1 Ophn1 Syt12
Atp6v1b1 Syt6 Unc13c Slc18a2 Syt9 Syt13 Rims2 Ston2 Slc17a6 Amph Doc2a Atp6v0d1 Pik3c3 Ston1 Dnajc6 Rab27b Atp6v0a1 Slc18a1 Atp6v0a4 Sh3gl2 Slc17a5 Picalm Napa

GO term: vesicle-mediated transport in synapse
Any vesicle-mediated transport that occurs in a synapse.
Identifier: GO:0099003
Parent terms: is a vesicle-mediated transport
Child terms with annotated genes: synaptic vesicle exocytosis (62); synaptic vesicle budding from endosome (4); postsynaptic neurotransmitter receptor internalization (12); synaptic vesicle cycle (168); clathrin-dependent synaptic vesicle endocytosis (2); postsynaptic dense core vesicle exocytosis (1)
